Gene list: NOP14
Organism: Saccharomyces cerevisiae
Source: YeastEnrichr library PPI Hubs BioGRID 2018
Set type: interaction partners of the named gene

Genes (83):
BFR2, BIK1, BMS1, BUD21, BUD23, BUL2, CBC2, CIC1, CRM1, CRN1, DHH1, DMC1, DSN1, DYN1, ECM16, EDC2, EMG1, ENP1, FAF1, GIS2, GZF3, HAS1, HHT1, HHT2, HSP82,
KRE33, KRI1, KRR1, MDR1, MNN10, MPP10, MRD1, MSL5, MUD2, MUM2, NAB2, NAN1, NOC4, NOP1, NOP14, NOP15, NOP58, NSE4, NUP116, PUF2, PUF3, PWP2, RCL1, RIE1, RPA135,
RPC82, RPL4A, RPN12, RPS11A, RPS11B, RPS17A, RPS17B, RPS1A, RPS24B, RPS4A, RPS4B, RPS7A, RPS8A, RRP12, RRP5, RRP9, SBP1, SGV1, SPT5, STE50, TSR1, TYE7, UGP1, ULP2, UTP13,
UTP14, UTP20, UTP22, UTP4, UTP7, UTP8, UTP9, VTC1
